# mitochondrial respiratory chain complex I assembly

Organism: Homo sapiens
Source: Gene Ontology annotations
Aspect: biological process
Evidence codes: IBA biological aspect of ancestor; IDA direct assay; IEA electronic annotation; IMP mutant phenotype; ISS sequence or structural similarity; NAS non-traceable author statement

The aggregation, arrangement and bonding together of a set of components to form mitochondrial respiratory chain complex I.

Genes annotated directly (40):
- ACAD9 (acyl-CoA dehydrogenase family member 9): involved in, IMP PMID:20816094; NAS PMID:32320651
- BCS1L (BCS1 ubiquinol-cytochrome c reductase complex chaperone): involved in, IMP PMID:18628306
- COA1 (cytochrome c oxidase assembly factor 1): involved in, IMP PMID:23260140; IMP PMID:32320651; NAS PMID:32320651; IBA
- DMAC1 (distal membrane arm assembly component 1): involved in, IMP PMID:27626371; IBA
- DMAC2 (distal membrane arm assembly component 2): involved in, IMP PMID:27626371; IBA
- ECSIT (ECSIT signaling integrator): involved in, IDA PMID:17344420; NAS PMID:32320651
- FOXRED1 (FAD dependent oxidoreductase domain containing 1): involved in, IMP PMID:25678554; IBA
- LYRM2 (LYR motif containing 2): involved in, IMP PMID:31666358
- MIEF1 (mitochondrial elongation factor 1): involved in, IMP PMID:31666358
- MT-ND1 (mitochondrially encoded NADH dehydrogenase 1): involved in, IMP PMID:26929434
- MT-ND2 (mitochondrially encoded NADH dehydrogenase 2): involved in, IMP PMID:16996290
- MT-ND4 (mitochondrially encoded NADH dehydrogenase 4): involved in, IMP PMID:15250827; IMP PMID:8344246
- MT-ND5 (mitochondrially encoded NADH dehydrogenase 5): involved in, IMP PMID:15250827
- MT-ND6 (mitochondrially encoded NADH dehydrogenase 6): involved in, IMP PMID:14595656; IEA
- NDUFA13 (NADH:ubiquinone oxidoreductase subunit A13): involved in, IMP PMID:25901006
- NDUFA6 (NADH:ubiquinone oxidoreductase subunit A6): involved in, IMP PMID:30245030
- NDUFAF1 (NADH:ubiquinone oxidoreductase complex assembly factor 1): involved in, IMP PMID:16218961; IDA PMID:17344420; NAS PMID:32320651; IBA
- NDUFAF2 (NADH:ubiquinone oxidoreductase complex assembly factor 2): involved in, IMP PMID:16200211; IBA
- NDUFAF3 (NADH:ubiquinone oxidoreductase complex assembly factor 3): involved in, IMP PMID:19463981; IEA; IBA
- NDUFAF4 (NADH:ubiquinone oxidoreductase complex assembly factor 4): involved in, IMP PMID:18179882; IEA; IBA
- NDUFAF5 (NADH:ubiquinone oxidoreductase complex assembly factor 5): involved in, IMP PMID:18940309; IMP PMID:27226634; IBA; IEA
- NDUFAF6 (NADH:ubiquinone oxidoreductase complex assembly factor 6): involved in, IMP PMID:22019594; IBA
- NDUFAF7 (NADH:ubiquinone oxidoreductase complex assembly factor 7): involved in, IMP PMID:20406883; IMP PMID:24089531; IMP PMID:24838397; IBA; 1 more
- NDUFAF8 (NADH:ubiquinone oxidoreductase complex assembly factor 8): involved in, IMP PMID:27499296; IEA; IBA
- NDUFC2 (NADH:ubiquinone oxidoreductase subunit C2): involved in, IMP PMID:32969598; IEA
- NDUFS1 (NADH:ubiquinone oxidoreductase core subunit S1): involved in, IMP PMID:16478720; IMP PMID:30879903; IMP PMID:31557978; IEA
- NDUFS2 (NADH:ubiquinone oxidoreductase core subunit S2): involved in, ISS; IEA
- NDUFS3 (NADH:ubiquinone oxidoreductase core subunit S3): involved in, IMP PMID:30140060
- NDUFS4 (NADH:ubiquinone oxidoreductase subunit S4): involved in, IMP PMID:11112787; IMP PMID:15038602; IBA
- NDUFS5 (NADH:ubiquinone oxidoreductase subunit S5): involved in, IMP PMID:11112787; IBA
- NDUFS7 (NADH:ubiquinone oxidoreductase core subunit S7): involved in, IMP PMID:11112787
- NDUFS8 (NADH:ubiquinone oxidoreductase core subunit S8): involved in, IMP PMID:11112787; IMP PMID:15159508; IMP PMID:22499348
- NUBPL (NUBP iron-sulfur cluster assembly factor, mitochondrial): involved in, IMP PMID:19752196; IBA; IEA
- OXA1L (OXA1L mitochondrial inner membrane insertase): involved in, IMP PMID:17936786; IMP PMID:20601428; IMP PMID:30201738
- TIMM21 (translocase of inner mitochondrial membrane 21): involved in, IMP PMID:23260140
- TIMMDC1 (translocase of inner mitochondrial membrane domain containing 1): involved in, IEA
- TMEM126A (transmembrane protein 126A): involved in, IMP PMID:33879611; IMP PMID:33882309; IMP PMID:38199007; IBA
- TMEM126B (transmembrane protein 126B): involved in, IMP PMID:27374773; NAS PMID:32320651; IBA
- TMEM186 (transmembrane protein 186): involved in, IMP PMID:32320651; NAS PMID:32320651
- TMEM70 (transmembrane protein 70): involved in, IMP PMID:32275929

Complexes and other annotated entities (1):
- Mitochondrial complex I intermediate assembly (MCIA) complex: involved in, NAS PMID:32320651

Identifier: GO:0032981
Synonyms: mitochondrial complex I assembly; mitochondrial NADH dehydrogenase complex (ubiquinone) assembly
Parent terms: is a NADH dehydrogenase complex assembly; is a mitochondrial respiratory chain complex assembly
